microRNA set: GO0032914 positive regulation of transforming growth factor beta1 production
Species: Homo sapiens
Database: miEAA, miRWalk GO mature

microRNAs (19):
- hsa-mir-31
- hsa-miR-18a-5p
- hsa-miR-98-5p
- hsa-miR-31-5p
- hsa-miR-19a-3p
- hsa-miR-30a-3p
- hsa-miR-17-5p
- hsa-miR-26b-5p
- hsa-let-7b-5p
- hsa-let-7a-5p
- hsa-miR-155-5p
- hsa-miR-30a-5p
- hsa-miR-1226-3p
- hsa-miR-20a-5p
- hsa-miR-148b-3p
- hsa-miR-92a-3p
- hsa-miR-132-3p
- hsa-let-7d-5p
- hsa-miR-1-3p
